# Adult hypophosphatasia (disorder)

Organism: Homo sapiens
Source: DisGeNET, all sources
Class: Disease or Syndrome

Score 0.3 or more (1):
ALPL

Score below 0.1, mostly text-mined (8):
- ALPP (alkaline phosphatase, placental)
- ATHS (atherosclerosis susceptibility (lipoprotein associated))
- SLPI (secretory leukocyte peptidase inhibitor)
- CCL27 (C-C motif chemokine ligand 27)
- ATRNL1 (attractin like 1)
- PDLIM3 (PDZ and LIM domain 3)
- NAT10 (N-acetyltransferase 10)
- ASRGL1 (asparaginase and isoaspartyl peptidase 1)

UMLS: C0268413
